Organism: Rattus norvegicus
Source: TFLink, small- and large-scale evidence

Targets (69):
- 4930488N24Rikl (RIKEN cDNA 4930488N24 gene like)
- Arrdc4 (arrestin domain containing 4)
- Ccdc146 (coiled-coil domain containing 146)
- Ccdc7b (coiled-coil domain containing 7B)
- Cd244 (CD244 molecule)
- Ct55l1 (cancer/testis antigen 55 like 1)
- Ctsql1 (cathepsin Q like 1)
- Cyp2c6 (cytochrome P450, family 2, subfamily C, polypeptide 6)
- Defb3 (beta-defensin 3)
- Defb5 (defensin beta 5)
- Dlg5l13 (discs large MAGUK scaffold protein 5 like 13)
- Dlg5l15 (discs large MAGUK scaffold protein 5 like 15)
- Dlg5l4 (discs large MAGUK scaffold protein 5 like 4)
- Eloa2l (elongin A2 like)
- Hbe1 (hemoglobin subunit epsilon 1)
- Hnf1b (HNF1 homeobox B)
- Ice2 (interactor of little elongation complex ELL subunit 2)
- Idi2-ps1 (isopentenyl-diphosphate delta isomerase 2, pseudogene 1)
- Ifna12l (interferon alpha 12 like)
- Igkv2-112l2 (immunoglobulin kappa variable 2-112 like 2)
- Ka11 (type I keratin KA11)
- LOC100910057
- LOC291276
- Mrgprx1 (MAS related GPR family member X1)
- mt-Atp6 (ATP synthase 6, mitochondrial)
- mt-Atp8 (ATP synthase 8, mitochondrial)
- mt-Cytb (cytochrome b, mitochondrial)
- Mtco3
- Mtnd1
- Mtnd3
- Mtnd6
- Np4 (defensin NP-4 precursor)
- Npc1l1 (NPC1 like intracellular cholesterol transporter 1)
- Nubp2 (NUBP iron-sulfur cluster assembly factor 2)
- Nxpe5l3 (neurexophilin and PC-esterase domain family, member 5 like 3)
- Odr4 (odr-4 GPCR localization factor homolog)
- Or1f30 (olfactory receptor family 1 subfamily F member 30)
- Or55b4 (olfactory receptor family 55 subfamily B member 4)
- Or5ae1 (olfactory receptor family 5 subfamily AE member 1)
- Phf11 (PHD finger protein 11)
- Plch1 (phospholipase C, eta 1)
- Potem (POTE ankyrin domain family member M)
- Pramel36 (PRAME like 36)
- Pramel38l1 (PRAME like 38 like 1)
- Rhd (Rh blood group, D antigen)
- Rnf208 (ring finger protein 208)
- Rps27a (ribosomal protein S27a)
- RT1-A1 (RT1 class Ia, locus A1)
- RT1-CE1 (RT1 class I, locus1)
- RT1-N2 (RT1 class Ib, locus N2)
- RT1-S2 (RT1 class Ib, locus S2)
- Slc10a2 (solute carrier family 10 member 2)
- Slc28a2 (solute carrier family 28 member 2)
- Slco1a6 (solute carrier organic anion transporter family, member 1a6)
- Smok2a (sperm motility kinase 2A)
- Smokl3 (sperm motility kinase like 3)
- Spata31c2l3 (SPATA31 subfamily C member 2 like 3)
- Spetex-2F
- Spopfm2l2 (speckle-type BTB/POZ protein family member 2 like 1)
- Spsb3 (splA/ryanodine receptor domain and SOCS box containing 3)
- Tbc1d30 (TBC1 domain family, member 30)
- Tbc1d31 (TBC1 domain family, member 31)
- Tdpoz2l1 (TD and POZ domain containing 2 like 1)
- Tgap1l5 (GTPase activating protein testicular GAP1 like 5)
- Ubtd2 (ubiquitin domain containing 2)
- Ugt2b35 (UDP glucuronosyltransferase 2 family, polypeptide B35)
- Uvssa (UV-stimulated scaffold protein A)
- Zbtb43 (zinc finger and BTB domain containing 43)
- Zfp970l (zinc finger protein 970 like)

Transcription factor: Egr1 (early growth response 1)
